# Paraganglioma

Organism: Homo sapiens
Source: Harmonizome dataset HuGE Navigator Gene-Phenotype Associations
Set type: phenotype
Association: gene-phenotype associations by automated GWAS curation
Measurement: genetic association by text-mining

Xref MGI. (Human Disease Ontology, DOID_0050773)

Genes (20):
- MAX (MYC associated transcriptional regulator X)
- MEN1 (menin 1)
- RET (ret proto-oncogene)
- SDHD (succinate dehydrogenase complex subunit D)
- SDHAF2 (succinate dehydrogenase complex assembly factor 2)
- TMEM127 (transmembrane protein 127)
- SDHB (succinate dehydrogenase complex iron sulfur subunit B)
- SDHC (succinate dehydrogenase complex subunit C)
- HRAS (HRas proto-oncogene, GTPase)
- SDHA (succinate dehydrogenase complex flavoprotein subunit A)
- EGLN1 (egl-9 family hypoxia inducible factor 1)
- FH (fumarate hydratase)
- KIT (KIT proto-oncogene, receptor tyrosine kinase)
- VHL (von Hippel-Lindau tumor suppressor)
- NF1 (neurofibromin 1)
- NRAS (NRAS proto-oncogene, GTPase)
- PDGFRA (platelet derived growth factor receptor alpha)
- BRAF (B-Raf proto-oncogene, serine/threonine kinase)
- EPAS1 (endothelial PAS domain protein 1)
- KRAS (KRas proto-oncogene, GTPase)
